# peptic ulcer disease

Organism: Xenopus tropicalis
Source: Alliance of Genome Resources disease annotations
Evidence codes: IEA electronic annotation

Ulcer that occurs in the regions of the GASTROINTESTINAL TRACT which come into contact with GASTRIC JUICE containing PEPSIN and GASTRIC ACID. It occurs when there are defects in the MUCOSA barrier. The common forms of peptic ulcers are associated with HELICOBACTER PYLORI and the consumption of nonsteroidal anti-inflammatory drugs (NSAIDS).

Associated genes (5):
- gsr (glutathione reductase): marker via orthology, IEA based on Gsr (Rno)
- hpgd (15-hydroxyprostaglandin dehydrogenase): marker via orthology, IEA based on Hpgd (Rno)
- mhc2-dab (major histocompatibility complex, class II, DA beta): implicated via orthology, IEA based on HLA-DRB1 (Hsa)
- hmox1 (heme oxygenase 1): implicated via orthology, IEA based on Hmox1 (Rno)
- cnr1 (cannabinoid receptor 1 (brain)): implicated via orthology, IEA based on Cnr1 (Rno)

Further genes annotated to more specific terms (62):
ada.2, trpv1, tff3.2, timp1, fos, sst, cblif, LOC108647333, igf1r, col18a1, oxtr, f11r, f13a1, ptgs2, fgf2, slc11a2, agt, bcl2l1, mmp9.2, cat.2, stat3.2, faslg, bcl2, ptger1, ada,
egf, ptges, cat, tnf, egfr, mmp2, LOC100489735, mapk1, foxo4, angpt1, idua, cldn4, tff3, casp3.2, ccl5, muc6, cftr, nos3, alb, vegfb, aco1, hrh3, stat3, tek, fas,
oxt, tjp1, vegfa, vdr, muc5ac, bad, LOC100491214, mmp13l, bmp4, LOC100491547, cat.3, cldn3

Identifier: DOID:750
Synonyms: acute peptic ulcer with hemorrhage; acute peptic ulcer with hemorrhage and perforation; acute peptic ulcer without hemorrhage and without perforation; gastroduodenal ulcer; gastroduodenal ulcers; marginal ulcer
Parent terms: is a duodenum disease; is a stomach disease; is a Ulcer
Child terms with annotated genes: Zollinger-Ellison syndrome (3); gastric ulcer (43); peptic esophagitis (10); duodenal ulcer (7)
